Organism: Homo sapiens
Source: Enrichr library lncHUB lncRNA Co-Expression
Set type: genes whose expression correlates most with the named gene across public RNA-seq samples
Resource: https://amp.pharm.mssm.edu/lnchub/

Genes (100):
- ABHD18 (abhydrolase domain containing 18)
- ACAP1 (ArfGAP with coiled-coil, ankyrin repeat and PH domains 1)
- ARL17A (ARF like GTPase 17A)
- ARL17B (ARF like GTPase 17B)
- ARL5C (ARF like GTPase 5C)
- ARMH1 (armadillo like helical domain containing 1)
- ATAD2B (ATPase family AAA domain containing 2B)
- ATAD5 (ATPase family AAA domain containing 5)
- ATXN3 (ataxin 3)
- BCL11A (BCL11 transcription factor A)
- BTBD18 (BTB domain containing 18)
- C16orf54 (chromosome 16 open reading frame 54)
- CARMIL2 (capping protein regulator and myosin 1 linker 2)
- CBFA2T3 (CBFA2/RUNX1 partner transcriptional co-repressor 3)
- CCDC200 (coiled-coil domain containing 200)
- CDK6 (cyclin dependent kinase 6)
- CEP152 (centrosomal protein 152)
- CIITA (class II major histocompatibility complex transactivator)
- CNTRL (centriolin)
- CRLF3 (cytokine receptor like factor 3)
- CSF3R (colony stimulating factor 3 receptor)
- CXorf65 (chromosome X open reading frame 65)
- DCLRE1C (DNA cross-link repair 1C)
- DEF6 (DEF6 guanine nucleotide exchange factor)
- DGKA (diacylglycerol kinase alpha)
- DOCK2 (dedicator of cytokinesis 2)
- DOCK8 (dedicator of cytokinesis 8)
- DOK3 (docking protein 3)
- EBLN2 (endogenous Bornavirus like nucleoprotein 2)
- FAM117A (family with sequence similarity 117 member A)
- FAM186B (family with sequence similarity 186 member B)
- FAM78A (family with sequence similarity 78 member A)
- FMNL1 (formin like 1)
- GFI1 (growth factor independent 1 transcriptional repressor)
- GNA15 (G protein subunit alpha 15)
- GRK2 (G protein-coupled receptor kinase 2)
- IKZF1 (IKAROS family zinc finger 1)
- INPP5D (inositol polyphosphate-5-phosphatase D)
- ITGA4 (integrin subunit alpha 4)
- JAK3 (Janus kinase 3)
- KMT2D (lysine methyltransferase 2D)
- LYL1 (LYL1 basic helix-loop-helix family member)
- MACROH2A1 (macroH2A.1 histone)
- MEMO1 (mediator of cell motility 1)
- MGA (MAX dimerization protein MGA)
- MIS18BP1 (MIS18 binding protein 1)
- MPHOSPH9 (M-phase phosphoprotein 9)
- MPO (myeloperoxidase)
- MTF2 (metal response element binding transcription factor 2)
- N4BP2 (NEDD4 binding protein 2)
- NCKAP1L (NCK associated protein 1 like)
- NFATC3 (nuclear factor of activated T cells 3)
- NLRC3 (NLR family CARD domain containing 3)
- NUTM2G (NUT family member 2G)
- P2RY8 (P2Y receptor family member 8)
- POLE (DNA polymerase epsilon, catalytic subunit)
- POU4F1 (POU class 4 homeobox 1)
- PRSS57 (serine protease 57)
- PTPN7 (protein tyrosine phosphatase non-receptor type 7)
- PTX4 (pentraxin 4)
- RAC2 (Rac family small GTPase 2)
- RBM15 (RNA binding motif protein 15)
- RCSD1 (RCSD domain containing 1)
- REL (REL proto-oncogene, NF-kB subunit)
- RNASEH2B (ribonuclease H2 subunit B)
- RREB1 (ras responsive element binding protein 1)
- S1PR4 (sphingosine-1-phosphate receptor 4)
- SCAF4 (SR-related CTD associated factor 4)
- SEPTIN6 (septin 6)
- SLC22A16 (solute carrier family 22 member 16)
- SLC71A3P (solute carrier family 71 member 3, pseudogene)
- SPDYE1 (speedy/RINGO cell cycle regulator family member E1)
- SPDYE16 (speedy/RINGO cell cycle regulator family member E16)
- SPDYE17 (speedy/RINGO cell cycle regulator family member E17)
- SPDYE2 (speedy/RINGO cell cycle regulator family member E2)
- SPDYE21 (speedy/RINGO cell cycle regulator family member E21)
- SPDYE2B (speedy/RINGO cell cycle regulator family member E2B)
- SPDYE3 (speedy/RINGO cell cycle regulator family member E3)
- SPDYE5 (speedy/RINGO cell cycle regulator family member E5)
- SPDYE6 (speedy/RINGO cell cycle regulator family member E6)
- SPDYE8 (speedy/RINGO cell cycle regulator family member E8)
- SPDYE9 (speedy/RINGO cell cycle regulator family member E9)
- SPN (sialophorin)
- STARD5 (StAR related lipid transfer domain containing 5)
- STK26 (serine/threonine kinase 26)
- TEC (tec protein tyrosine kinase)
- TMC8 (transmembrane channel like 8)
- TMEM131L (transmembrane 131 like)
- TNRC6B (trinucleotide repeat containing adaptor 6B)
- TRAF3IP3 (TRAF3 interacting protein 3)
- UBASH3B (ubiquitin associated and SH3 domain containing B)
- VAV1 (vav guanine nucleotide exchange factor 1)
- ZGRF1 (zinc finger GRF-type containing 1)
- ZMYM1 (zinc finger MYM-type containing 1)
- ZMYM6 (zinc finger MYM-type containing 6)
- ZNF207 (zinc finger protein 207)
- ZNF586 (zinc finger protein 586)
- ZNF66 (zinc finger protein 66)
- ZNF808 (zinc finger protein 808)
- ZNF852 (zinc finger protein 852)

Gene set: LINC00649
